Organism: Caenorhabditis elegans
Source: Gene Ontology annotations
Aspect: biological process
Evidence codes: IBA biological aspect of ancestor; IEA electronic annotation

Genes annotated directly (2):
- num-1 (Numb-related protein 1;PID domain-containing protein): involved in, IEA
- cam-1 (Tyrosine-protein kinase receptor cam-1): involved in, IEA; IBA

Genes annotated directly: involved in, IBA (56):
- ave-1 (SAM domain-containing protein)
- B0252.1 (Protein kinase domain-containing protein)
- C25A8.5 (Tyrosine-protein kinase)
- C35E7.10 (Tyrosine-protein kinase)
- C55C3.4 (Tyrosine-protein kinase)
- ddr-1 (Discoidin domain-containing receptor A)
- ddr-2 (Discoidin domain-containing receptor tyrosine kinase B)
- F09A5.2 (Putative tyrosine-protein kinase F09A5.2)
- F09G2.1 (Protein kinase domain-containing protein)
- F11E6.8 (Protein kinase domain-containing protein;Serine-threonine/tyrosine-protein kinase catalytic domain-containing protein)
- F22B3.8 (Tyrosine-protein kinase)
- F23C8.7 (Tyrosine-protein kinase)
- F26E4.5 (Tyrosine-protein kinase)
- F57B9.8 (Tyrosine-protein kinase)
- F59A3.8 (Tyrosine-protein kinase)
- F59F5.3 (Protein kinase domain-containing protein)
- flor-1 (Protein kinase domain-containing protein)
- frk-1 (Fer-related kinase 1)
- hir-1 (receptor protein-tyrosine kinase)
- K09B11.5 (Tyrosine-protein kinase)
- kin-14 (Tyrosine-protein kinase)
- kin-15 (Receptor-like tyrosine-protein kinase kin-15;receptor protein-tyrosine kinase)
- kin-16 (Receptor-like tyrosine-protein kinase kin-16)
- kin-21 (Tyrosine-protein kinase)
- kin-26 (Tyrosine-protein kinase)
- kin-30 (Protein kinase domain-containing protein)
- kin-36 (Protein kinase domain-containing protein)
- kin-5 (Tyrosine-protein kinase)
- kin-9 (Protein kinase domain-containing protein)
- lin-18 (Inactive tyrosine-protein kinase RYK)
- M176.9 (Tyrosine-protein kinase)
- old-1 (Tyrosine-protein kinase receptor old-1)
- old-2 (receptor protein-tyrosine kinase)
- R09D1.12 (Protein kinase domain-containing protein)
- R09D1.13 (Protein kinase domain-containing protein)
- R11E3.1 (Tyrosine-protein kinase)
- spe-8 (Spermatocyte protein spe-8)
- src-1 (Tyrosine protein-kinase src-1)
- src-2 (Tyrosine protein-kinase src-2)
- svh-2 (Tyrosine-protein kinase receptor svh-2)
- T06C10.3 (Tyrosine-protein kinase)
- T21G5.1 (Tyrosine-protein kinase)
- T25B9.4 (Tyrosine-protein kinase)
- T25B9.5 (Tyrosine-protein kinase)
- vab-1 (Ephrin receptor 1)
- ver-1 (Protein ver-1)
- ver-3 (Tyrosine-protein kinase receptor ver-3)
- ver-4 (Tyrosine-protein kinase receptor ver-4)
- W01B6.5 (Tyrosine-protein kinase)
- W03A5.1 (Protein kinase domain-containing protein)
- W04G5.10 (receptor protein-tyrosine kinase)
- Y47G6A.5 (Tyrosine-protein kinase)
- Y50D4B.6 (receptor protein-tyrosine kinase)
- Y52D5A.2 (Tyrosine-protein kinase)
- Y69E1A.3 (Tyrosine-protein kinase)
- ZK622.1 (Tyrosine-protein kinase)

Shown not to apply (1):
- nipi-4 (Protein nipi-4): involved in, IBA

Further genes annotated to more specific terms (37):
aap-1 akt-1 akt-2 daf-16 daf-2 daf-28 dao-5 efn-2 efn-3 efn-4 egl-15 egl-4 ifta-2 ins-35 ins-6 let-23 let-60 let-756 lin-3 lin-7 mxl-3 nck-1 par-1 pdk-1 pkc-1
ral-1 rgl-1 rog-1 sem-5 sgk-1 soc-2 sos-1 stam-1 unc-52 unc-64 W04B5.5 zfh-2

GO term: cell surface receptor protein tyrosine kinase signaling pathway
The series of molecular signals initiated by an extracellular ligand binding to a receptor on the surface of the target cell where the receptor possesses tyrosine kinase activity, and ending with the regulation of a downstream cellular process, e.g. transcription.
Identifier: GO:0007169
Synonyms: transmembrane receptor protein tyrosine kinase signalling pathway
Parent terms: is a enzyme-linked receptor protein signaling pathway
Child terms with annotated genes: insulin receptor signaling pathway (15); fibroblast growth factor receptor signaling pathway (5); collagen-activated tyrosine kinase receptor signaling pathway (1); ERBB signaling pathway (8); insulin-like growth factor receptor signaling pathway (5); ephrin receptor signaling pathway (6)
